response to luteinizing hormone
Mus musculus, Gene Ontology annotations

Any process that results in a change in state or activity of a cell or an organism (in terms of movement, secretion, enzyme production, gene expression, etc.) as a result of a luteinizing hormone stimulus.

Identifier: GO:0034699
Synonyms: response to luteinizing hormone stimulus
Parent terms: is a response to gonadotropin; is a response to peptide hormone
Child terms with annotated genes: cellular response to luteinizing hormone stimulus (6)
Aspect: biological process
Evidence codes: IMP mutant phenotype; ISO sequence orthology

Genes annotated directly (3):
- Tgfbr3 (transforming growth factor, beta receptor III): involved in, ISO
- Lhcgr (luteinizing hormone/choriogonadotropin receptor): involved in, ISO
- Npr2 (natriuretic peptide receptor 2): involved in, IMP PMID:26522847

Further genes annotated to more specific terms (5):
- Ccna2 (cyclin A2)
- Edn1 (endothelin 1)
- Ednra (endothelin receptor type A)
- Star (steroidogenic acute regulatory protein)
- Top1 (topoisomerase (DNA) I)
